SYCP1
Homo sapiens, miEAA, miRTarBase mature

microRNAs (2):
hsa-miR-124-3p, hsa-miR-96-5p
